# endonucleolytic cleavage of tricistronic rRNA transcript (SSU-rRNA, 5.8S rRNA, LSU-rRNA)

Organism: Candida albicans SC5314
Source: Gene Ontology annotations
Aspect: biological process
Evidence codes: IBA biological aspect of ancestor

Endonucleolytic cleavage of a pre-rRNA molecule originally produced as a tricistronic rRNA transcript that contains the Small SubUnit (SSU) rRNA, the 5.8S rRNA, and the Large SubUnit (LSU) rRNA, in that order, from 5' to 3' along the primary transcript. Primary ribosomal RNA transcripts with three genes, in this order, are produced in the nuclei of many eukaryotic species, including S. cerevisiae.

Genes annotated directly (2):
- BMS1 (GTPase): involved in, IBA
- TSR1 (Tsr1p): involved in, IBA

Further genes annotated to more specific terms (12):
CAALFM_C104040CA CAALFM_C302350WA CAALFM_C302840WA CAALFM_C502070CA CAALFM_CR03200CA CAALFM_CR06450WA RCL1 RPL37B RPP1 RPS21B RRS1 UTP13

Identifier: GO:0000479
Parent terms: is a rRNA processing
Child terms with annotated genes: endonucleolytic cleavage in ITS1 to separate SSU-rRNA from 5.8S rRNA and LSU-rRNA from tricistronic rRNA transcript (SSU-rRNA, 5.8S rRNA, LSU-rRNA) (9); cleavage in ITS2 between 5.8S rRNA and LSU-rRNA of tricistronic rRNA transcript (SSU-rRNA, 5.8S rRNA, LSU-rRNA) (2); endonucleolytic cleavage to generate mature 3'-end of SSU-rRNA from (SSU-rRNA, 5.8S rRNA, LSU-rRNA) (1); endonucleolytic cleavage to generate mature 5'-end of SSU-rRNA from (SSU-rRNA, 5.8S rRNA, LSU-rRNA) (3); endonucleolytic cleavage in 5'-ETS of tricistronic rRNA transcript (SSU-rRNA, 5.8S rRNA, LSU-rRNA) (4)
